Organism: Rattus norvegicus
Source: miEAA, miRBase Seed family mature

microRNAs (1):
rno-miR-376a-3p

microRNA set: UCGUAGA
